# microtubule sliding

Organism: Homo sapiens
Source: miEAA, miRPathDB GO Biological process mature

microRNAs (1):
hsa-miR-100-5p
